Organism: Homo sapiens
Source: miEAA, miRPathDB GO Molecular function mature

microRNAs (15):
- hsa-miR-26a-5p
- hsa-miR-22-3p
- hsa-miR-200b-3p
- hsa-miR-125a-5p
- hsa-miR-9-5p
- hsa-miR-574-3p
- hsa-miR-145-5p
- hsa-miR-34a-5p
- hsa-miR-4527
- hsa-miR-200c-3p
- hsa-miR-601
- hsa-miR-214-3p
- hsa-miR-206
- hsa-miR-6503-5p
- hsa-miR-182-5p

microRNA set: RNA polymerase II transcription factor binding
